trans-golgi network transport vesicle
Homo sapiens, Harmonizome dataset COMPARTMENTS Text-mining Protein Localization Evidence Scores

A vesicle that mediates transport between the trans-Golgi network and other parts of the cell. (Gene Ontology, GO_0030140)

Set type: cellular component
Association: protein-cellular component associations from automated text-mining of biomedical literature
Measurement: association by text-mining

Genes (127):
MYO1G, ARHGAP45, AKAP13, KRT38, HLA-A, KRT37, KRT36, ADORA3, ARHGAP23, ARHGAP20, ARHGAP25, ARHGAP12, ARHGAP19, UGT2B17, ARHGAP22, ARHGAP9, HLA-C, SRGAP1, ARHGAP6, ARHGAP26, GMIP, CORO7, RCAN1, MGAM, CHN1,
ARHGAP27, ST8SIA5, ABCA7, AP1G1, ARF1, SRGAP3, ARHGAP15, ARHGAP24, ARHGAP17, IGLV1-50, ARHGAP5, RHOU, ARHGAP4, HAL, PIK3R1, PIK3R2, MAFG, HBA1, HBA2, AP1B1, CST3, ARHGAP10, MIDN, A2M, STARD8,
CHN2, PGRMC1, ARHGAP21, CSTA, RACGAP1, ST8SIA6, RABEP1, KRT32, SCNN1G, KRT35, KIF13A, HSPA4, TRAC, GSTM1, ARHGAP18, SIGLEC7, PRB3, AP2B1, UTY, AP1AR, ADORA2B, MAFF, SYNRG, GCM2, TSPAN7,
ST8SIA4, ULBP2, HSPA8, KRT75, BOLL, BCL2A1, MAF, KRT31, CTSH, SLC2A8, AP1M1, TGOLN2, PPAN, CD207, SLC2A12, TECR, GADD45A, GSAP, HLA-DQB1, ARHGAP1, MAFB, C19orf48P, RPS13, ITGA2, CABIN1,
SPINT1, AP1M2, HAS1, NDN, KRT83, HLA-DRB1, CAT, OSGEP, HPD, GGA3, RER1, CTSL, HLA-B, DDIT3, GCDH, CD80, TARP, FYB1, CTSB, SLPI, IL2, FIG4, GOLPH3, M6PR, C4A,
SORL1, KCNJ3
